Organism: Mus musculus
Source: Mouse Genome Informatics, Mammalian Phenotype annotations of single-gene genotypes

Genes whose perturbation gives this phenotype (11):
- Slitrk6 (SLIT and NTRK-like family, member 6): Slitrk6<tm1.1Jaru>/Slitrk6<tm1.1Jaru> PMID:19936227
- Cacna1d (calcium channel, voltage-dependent, L type, alpha 1D subunit): Cacna1d<tm1Jst>/Cacna1d<tm1Jst> PMID:12684182
- Ntrk3 (neurotrophic tyrosine kinase, receptor, type 3): Ntrk3<tm1Bbd>/Ntrk3<tm1Bbd> PMID:7588071
- Psap (prosaposin): Psap<tm1Suz>/Psap<tm1Suz> PMID:17167097
- Wbp2 (WW domain binding protein 2): Wbp2<tm2a(EUCOMM)Wtsi>/Wbp2<tm2a(EUCOMM)Wtsi> PMID:26881968
- Kcnma1 (potassium large conductance calcium-activated channel, subfamily M, alpha member 1): Kcnma1<tm1Ruth>/Kcnma1<tm1Ruth> PMID:16763026
- Clrn1 (clarin 1): Clrn1<tm1.2Ugpa>/Clrn1<tm1.2Ugpa> PMID:29985171
- Gabrb3 (GABRB3, gamma-aminobutyric acid type A receptor subunit beta 3): Gabrb3<tm1Geh>/Gabrb3<tm1Geh> PMID:17021187
- Acan (aggrecan): Acan<cmd>/Acan<cmd> PMID:1952601
- Esr2 (estrogen receptor 2 (beta)): Esr2<tm1Unc>/Esr2<tm1Unc> PMID:12062753
- Calca (calcitonin/calcitonin-related polypeptide, alpha): Calca<tm1Eme>/Calca<tm1Eme> PMID:12904337

Phenotype: abnormal cochlear IHC afferent innervation pattern
any changes in the placement, morphology or number of afferent terminals and/or their synapses in the cochlear IHC region
Identifier: MP:0004746
Parent terms: is a abnormal cochlear inner hair cell morphology; is a abnormal cochlear sensory neuron innervation pattern
